cis-Golgi network membrane
Danio rerio, Gene Ontology annotations

The lipid bilayer surrounding any of the compartments that make up the cis-Golgi network.

Identifier: GO:0033106
Synonyms: cis Golgi network membrane
Parent terms: is a bounding membrane of organelle; part of cis-Golgi network
Aspect: cellular component
Evidence codes: ISS sequence or structural similarity

Genes annotated directly (1):
- rab18b (RAB18B, member RAS oncogene family): located in, ISS
